# TG(18:2(9Z,12Z)/22:5(7Z,10Z,13Z,16Z,19Z)/22:5(7Z,10Z,13Z,16Z,19Z))

Organism: Homo sapiens
Source: Harmonizome dataset HMDB Metabolites of Enzymes
Set type: metabolite
Association: protein-metabolite associations by manual literature curation
Measurement: association by literature curation

Genes (34):
DGAT2, SLC27A1, MOGAT3, PNPLA4, MTTP, PNLIP, CPT1A, LIPE, LIPG, APOA1, LPL, MOGAT1, P4HB, CEL, DGAT1, PLB1, LIPC, PNLIPRP1, LIPF, MGLL, PNPLA3, CD36, APOA4, CETP, APOC3,
CPT1B, CES1, APOE, PNLIPRP2, APOB, MOGAT2, APOA5, LIPA, CPT2

Link: http://www.hmdb.ca/metabolites/HMDB52813
